Disease: CAD-CDG
Species: Homo sapiens
Database: Orphanet rare diseases and associated genes
Description: A rare congenital disorder of glycosylation caused by mutations in the CAD gene and characterized by epileptic encephalopathy, global developmental delay, normocytic anemia and anisopoikilocytosis. Loss of acquired skills in early childhood is present and natural disease course can be lethal in early childhood.
Identifier: ORPHA:448010
Parent terms: is a Disorder of multiple glycosylation; is a Disorder of pyrimidine metabolism; is a Congenital disorder of glycosylation with neurological involvement; is a Neurometabolic disease

Associated genes (1):
- CAD (carbamoyl-phosphate synthetase 2, aspartate transcarbamylase, and dihydroorotase): disease-causing germline mutation(s), PMID:25678555
